# four-way junction DNA binding

Organism: Pseudomonas aeruginosa PAO1
Source: Gene Ontology annotations
Aspect: molecular function
Evidence codes: IEA electronic annotation

Binding to a DNA segment containing four-way junctions, also known as Holliday junctions, a structure where two DNA double strands are held together by reciprocal exchange of two of the four strands, one strand each from the two original helices.

Genes annotated directly (2):
- ruvA (Holliday junction ATP-dependent DNA helicase RuvA): enables, IEA
- ruvB (Holliday junction ATP-dependent DNA helicase RuvB): enables, IEA

Identifier: GO:0000400
Synonyms: Holliday junction binding
Parent terms: is a DNA secondary structure binding
